# NONHSAG043326

Organism: Homo sapiens
Source: miEAA, NPInter mature

microRNAs (5):
hsa-miR-129-5p hsa-miR-450a-1-3p hsa-miR-452-3p hsa-miR-4676-3p hsa-miR-892c-3p
